Organism: Gallus gallus
Source: Gene Ontology annotations
Aspect: biological process
Evidence codes: IBA biological aspect of ancestor; IEA electronic annotation; ISS sequence or structural similarity

Genes annotated directly (5):
- TRPV4 (transient receptor potential cation channel subfamily V member 4): involved in, IEA
- FLCN (folliculin): involved in, ISS; IEA
- CDH5 (cadherin 5): involved in, IBA; IEA
- CDH2 (cadherin 2): involved in, IBA; IEA
- CLDN5 (claudin 5): involved in, IEA

Genes annotated directly: involved in, IBA (19):
- CDH6 (cadherin 6)
- CDH9 (cadherin 9)
- CDH11 (cadherin 11)
- CDH20 (cadherin 20, type 2)
- CDH13 (cadherin 13)
- CDH10 (cadherin 10)
- CDHR5 (cadherin related family member 5)
- LOC414835 (cHz-cadherin)
- CDH7 (cadherin 7)
- CDH3 (cadherin 3)
- CDHR1 (cadherin related family member 1)
- CDH15 (cadherin 15)
- CDH19 (cadherin 19)
- CDH17 (cadherin 17)
- CDH22 (cadherin 22)
- CDH1 (cadherin 1)
- CDH8 (cadherin 8)
- CDH4 (cadherin 4)
- CDH12 (cadherin 12)

Further genes annotated to more specific terms (34):
CD9 CLDN11 CLDN19 CNTNAP1 CTNNB1 DLG1 DSG2 ECT2 FBF1 GJA5 GJC3 GRHL2 JAM3 JUP MARVELD2 MARVELD3 MICALL2 MPDZ MPP7 OCLN PAK2 PATJ PECAM1 PKP1 PKP2
PKP3 POF1B PRKCA PTPRO RHOC SLC39A9 TBCD VCL ZNF703

GO term: cell-cell junction assembly
The aggregation, arrangement and bonding together of a set of components to form a junction between cells.
Identifier: GO:0007043
Synonyms: intercellular junction assembly
Parent terms: is a cell junction assembly; is a cell-cell junction organization
Child terms with annotated genes: desmosome assembly (7); gap junction assembly (2); paranodal junction assembly (2); adherens junction assembly (6); filtration diaphragm assembly (1); apical junction assembly (18); tight junction assembly (18)
